# TMB

Organism: Homo sapiens
Source: Probes & Drugs

Targets (4):
- ALDH1A1 (aldehyde dehydrogenase 1 family member A1): biochemical pActivity 4.9
- CYP3A4 (cytochrome P450 family 3 subfamily A member 4): biochemical pActivity 4.6
- TP53 (tumor protein p53): biochemical pActivity 8.4
- TSHR (thyroid stimulating hormone receptor): biochemical pActivity 4.8
